Organism: Schizosaccharomyces pombe
Source: PomBase single-locus phenotype annotations

Genes whose perturbation gives this phenotype (1):
- sdu1 (PPPDE peptidase family protein): mug67+ (wild_type, Overexpression, Enzyme assay data) PMID:24313451

Phenotype: increased ubiquitinyl hydrolase activity
A molecular function phenotype in which the observed rate of ubiquitinyl hydrolase activity is increased.
Identifier: FYPO:0003112
Parent terms: is a increased catalytic activity; is a abnormal ubiquitinyl hydrolase activity
